cii
Homo sapiens, Harmonizome dataset GeneRIF Biological Term Annotations

Set type: biological term
Association: gene-biological term associations from literature-supported statements describing functions of genes
Measurement: association by literature curation

Genes (9):
APOC2, APOC3, APOE, APP, COL2A1, HLA-DRB1, HLA-DRB4, LIPC, LPL
